Phenotype: chemical compound accumulation: absent (inositol phosphoceramide)
Species: Saccharomyces cerevisiae S288C
Database: Saccharomyces Genome Database phenotype annotations
Parent terms: is a chemical compound accumulation: absent

Genes whose perturbation gives this phenotype (1):
- ELO2 (fatty acid elongase ELO2): null, classical genetics, null mutant does not synthesize IPC-B PMID:28745545
